Mouse 351 L6b CTX
Mus musculus, Enrichr library Allen Brain Atlas 10x scRNA 2021

Set type: marker genes of a cell type
Resource: https://portal.brain-map.org/

Up-regulated or higher (375):
2610035D17Rik, 2900026A02Rik, 4833439L19Rik, 4933406I18Rik, 4933431E20Rik, A2ml1, Aacs, AC161165.4, Acaca, Acbd6, Acly, Acox1, Adcy3, Adra1b, Agpat4, AI854703, Ak1, Akap19, Ankhd1, Ankrd52, Antxr1, Ap2a1, Arhgap23, Arhgef15, Armcx4,
Armh4, Arpc3, Arrb1, Arxes2, Atp6ap1l, Atp6v1h, Auh, Avl9, B3glct, B4galnt4, Bbs4, Bbs9, Bcas2, Bcl2l13, Bicral, Bmpr1b, Bnip3, Brd2, Btbd2, Btrc, Cab39l, Cacul1, Cadm4, Cand1, Cant1,
Capns1, Capza1, Ccdc138, Ccdc28a, Cckbr, Ccser2, Cct2, Cd99l2, Cdadc1, Cdc27, Cdipt, Cenpc1, Cep112, Chd2, Chga, Chmp1b2, Chrnb2, Chst2, Cidea, Ckap5, Clcn6, Cldnd1, Clu, Cstf2, Ctnnal1,
Cul3, Cyb561, Cyp51, D130043K22Rik, Dcaf12, Dcaf12l1, Dcaf5, Ddb1, Ddhd1, Dhcr24, Dhdds, Dip2a, Dixdc1, Dlst, Dnajc27, Dock1, Dok5, Dpysl5, Dtd1, Dtx1, Dusp22, Dusp26, Dym, Eef1b2, Eif2ak3,
Eif2s3x, Eif3e, Eif3j1, Eif4b, Elp3, Elp5, Emc3, Eml2, Eml4, Eno1, Epop, Fam117b, Fam53c, Fam91a1, Fasn, Fbxl18, Fdft1, Gan, Garem1, Gdap1l1, Gdpd1, Gdpd5, Gfpt1, Glra2, Gm40518,
GM47283, Gpd1l, Gpr45, Gramd2a, Grem2, Grk2, Gsr, Gys1, Hcrtr2, Hdac4, Hdlbp, Heca, Herc4, Herpud2, Hipk2, Hivep1, Hmbox1, Hmgcll1, Hmox2, Hnrnph2, Hnrnpll, Hrh1, Hs3st5, Hsdl1, Hspd1,
Idh1, Idi1, Insig1, Insyn2a, Ipo5, Iqgap1, Irak1, Irf2bpl, Irgq, Itgb1, Itpk1, Ivns1abp, Jph1, Kantr, Kat7, Kcnmb4, Kcnmb4os2, Kctd20, Kdsr, Klf6, Klhl24, Kpnb1, Lancl2, Larp4, Ldlr,
Lims1, Lin28b, Lin52, Lrig2, Lrrc55, Ltap1, Magee1, Map3k10, Map3k5, Map4k3, Mark1, Maz, Mcfd2, Meis3, Micu1, Minar2, Mitf, Morn4, Mosmo, Mms19, Msmo1, Mtmr3, Mtmr9, Mto1, N4bp2l1,
Nap1l4, Narf, Ndn, Ndufc2, Neurl1b, Nhsl2, Nicn1, Nim1k, Nipal2, Nipal3, Nomo1, Nr4a3, Nsmce2, Nub1, Nucb1, Nyap1, Odf2, Omg, Orc6, Os9, Osbpl10, Otulin, P4ha1, Paip2b, Palm,
Panx2, Paqr8, Parp8, Paxip1, Paxx, Pbdc1, Pcbp3, Pcnx4, Pcyt2, Pde3b, Pfkm, Pink1, Pithd1, Pmm1, Pmvk, Ppfia3, Ppp2r5a, Ppp2r5b, Prps1, Prrt3, Prune1, Psmb10, Psmd11, Psmd5, Ptpn11,
Rab21, Rab39a, Rab3gap1, Rab3gap2, Rabac1, Rack1, Rad21, Rc3h1, Rdh11, Retreg1, Rims4, Ripor1, Rit1, Rnf181, Rnf24, Rnmt, Rpl31, Rpl36al, Rpl7l1, Rps15a, Rptor, Rspo3, Rtn2, Rubcn, Rundc3b,
Rusc2, Sacm1l, Sanbr, Sbds, Sc5d, Scaf11, Scg3, Sec24d, Septin6, Sfxn1, Sfxn3, Siah2, Skap1, Slc16a1, Slc20a1, Slc25a26, Slc35e3, Slc36a1, Slc38a2, Slc38a9, Slc39a6, Slc5a5, Slc6a15, Slc7a8, Smc5,
Smim30, Smpd1, Acat2, Spcs2, Specc1l, Spryd3, Spryd7, Sptlc1, Sqle, Sri, Srp72, Ssr3, St3gal2, Stard4, Stard7, Stat2, Stim1, Stip1, Stmp1, Sugt1, Synrg, Syt5, Taf1, Tcp1, Tdrd3,
Tiam2, Tigar, Tkt, Tmem109, Tmem127, Tmem151b, Tmem183a, Tmem35a, Tmem87b, Tmod1, Tnpo1, Tnpo2, Tollip, Tom1, Trnp1, Trp53inp2, Tspyl3, Tsr2, Ttc9, Tubb4b, Uap1, Uba1, Ube2j1, Ube2q1, Ube2z,
Ubtd1, Ubxn7, Ugp2, Uqcrfs1, Usf2, Usp5, Vcp, Vegfb, Vhl, Vps13d, Vps26a, Washc4, Wbp1l, Wdr1, Wdr44, Wdtc1, Wipi2, Xiap, Yeats4, Zdhhc9, Zfp346, Zfp9, Zfyve28, Zmiz1os1, Zmiz2

Down-regulated or lower (16):
Cacna2d3 Chrm3 Dab1 Epha6 Grid1 Il1rapl1 Kcnd3 Kctd16 Nav1 Nrn1 Ntm Ntrk3 Rasgrf1 Rora Sntg1 Trim9
